# AP3-BLOC1 complex

Organism: Homo sapiens
Source: Harmonizome dataset CORUM Protein Complexes
Set type: protein complex
Association: protein-protein complex associations from curated complexes
Measurement: association by literature curation

Genes (15):
DTNBP1, SNAPIN, AP3B2, BLOC1S3, BLOC1S5, BLOC1S1, BLOC1S4, AP3M2, BLOC1S2, AP3S1, AP3D1, AP3B1, BLOC1S6, AP3S2, AP3M1

Link: http://mips.helmholtz-muenchen.de/genre/proj/corum/complexdetails.html?id=652
